# mir562

Organism: Homo sapiens
Source: Harmonizome dataset GeneRIF Biological Term Annotations
Set type: biological term
Association: gene-biological term associations from literature-supported statements describing functions of genes
Measurement: association by literature curation

microRNA 562. microRNAs (miRNAs) are short (20-24 nt) non-coding RNAs that are involved in post-transcriptional regulation of gene expression in multicellular organisms by affecting both the stability and translation of mRNAs. miRNAs are transcribed by RNA polymerase II as part of capped and polyadenylated primary transcripts (pri-miRNAs) that can be either protein-coding or non-coding. The primary transcript is cleaved by the Drosha ribonuclease III enzyme to produce an approximately 70-nt stem-loop precursor miRNA (pre-miRNA), which is further cleaved by the cytoplasmic Dicer ribonuclease to generate the mature miRNA and antisense miRNA star (miRNA*) products. The mature miRNA is incorporated into a RNA-induced silencing complex (RISC), which recognizes target mRNAs through imperfect base pairing with the miRNA and most commonly results in translational inhibition or destabilization of the target mRNA. The RefSeq represents the predicted microRNA stem-loop. [provided by RefSeq, Sep 2009] (NCBI Entrez Gene Database, 693147)

Genes (2):
EYA1, MIR562
